REG3A (Homo sapiens): relations recorded in curated interaction databases

REG3A interacts with ACTA2 (IntAct/BioGRID) [PMID 28514442, 33961781]; ACTB (IntAct/BioGRID) [PMID 28514442, 33961781]; ACTBL2 (IntAct/BioGRID) [PMID 28514442, 33961781]; ACTC1 (BioGRID) [PMID 33961781]; ANXA3 (HPRD) [PMID 10662590]; CMAS (BioGRID) [PMID 33961781]; CMSS1 (BioGRID) [PMID 33961781]; FN1 (BioGRID/HPRD) [PMID 8997243]; KLHL22 (BioGRID) [PMID 33961781]; MDFI (IntAct/BioGRID) [PMID 25416956]; PUS7 (BioGRID) [PMID 33961781]; REG1A (HPRD) [PMID 10662590]; SDC2 (BioGRID/HPRD) [PMID 8997243]; SERPINB8 (BioGRID) [PMID 33961781]; TRHDE (HPRD) [PMID 10662590].